Organism: Sus scrofa
Source: Gene Ontology annotations
Aspect: molecular function
Evidence codes: IBA biological aspect of ancestor; IEA electronic annotation; ISS sequence or structural similarity

Genes annotated directly (6):
- FANCM (FA complementation group M): enables, IBA
- GEN1: enables, IBA; IEA
- HMGB1 (high mobility group box 1): enables, ISS
- HMGB2 (high mobility group box 2): enables, ISS
- MSH2 (mutS homolog 2): contributes to, IEA
- MSH6 (mutS homolog 6): contributes to, IEA

Genes annotated directly: contributes to, IBA; IEA (4):
- RAD51C (RAD51 paralog C)
- XRCC2 (X-ray repair cross complementing 2)
- RFFL (ring finger and FYVE like domain containing E3 ubiquitin protein ligase)
- XRCC3 (X-ray repair cross complementing 3)

Genes annotated directly: enables, IEA (4):
ABL1, BLM, MEN1, WRN

GO term: four-way junction DNA binding
Binding to a DNA segment containing four-way junctions, also known as Holliday junctions, a structure where two DNA double strands are held together by reciprocal exchange of two of the four strands, one strand each from the two original helices.
Identifier: GO:0000400
Synonyms: Holliday junction binding
Parent terms: is a DNA secondary structure binding
